GO term: mitotic actomyosin contractile ring, proximal layer
Species: Nakaseomyces glabratus CBS 138
Database: Gene Ontology annotations
Description: The region of the mitotic actomyosin ring adjacent to the plasma membrane where membrane bound scaffolds are located.
Identifier: GO:0120104
Synonyms: actomyosin contractile ring, proximal layer
Parent terms: is a cellular anatomical structure; part of mitotic actomyosin contractile ring
Aspect: cellular component
Evidence codes: IEA electronic annotation

Genes annotated directly: located in, IEA (10):
- CAGL0G06754g
- CAGL0F00275g
- CAGL0F05885g
- CAGL0J00693g
- CAGL0E03564g
- ACT1 (actin)
- CAGL0I09218g
- CAGL0J08206g
- CAGL0H00891g
- CAGL0I01188g
